# MDA-MB-157

Organism: Homo sapiens
Source: Harmonizome dataset COSMIC Cell Line Gene CNV Profiles
Set type: cell line
Association: gene-cell line associations by copy number variation of gene across cell lines
Measurement: copy number variation by microarray

disease: carcinoma (mammary gland primary) (Cell Line Ontology, CLO_0007632)

Low copy number (66):
- LRRTM2 (leucine rich repeat transmembrane neuronal 2)
- DMXL1 (Dmx like 1)
- MIR1233-2 (microRNA 1233-2)
- CTNNA1 (catenin alpha 1)
- GOLGA8B (golgin A8 family member B)
- MIR4278 (microRNA 4278)
- TENT4A (terminal nucleotidyltransferase 4A)
- GPHN (gephyrin)
- LOC100505715
- ZNF283 (zinc finger protein 283)
- LYPD5 (LY6/PLAUR domain containing 5)
- ZNF45 (zinc finger protein 45)
- ZNF404 (zinc finger protein 404)
- SGMS1 (sphingomyelin synthase 1)
- SPATA31D1 (SPATA31 subfamily D member 1)
- GNAQ (G protein subunit alpha q)
- ZNF600 (zinc finger protein 600)
- SHANK3 (SH3 and multiple ankyrin repeat domains 3)
- ANP32A-IT1 (ANP32A intronic transcript 1)
- MIR548H4 (microRNA 548h-4)
- CORO2B (coronin 2B)
- RPL23AP82 (ribosomal protein L23a pseudogene 82)
- ACR (acrosin)
- ANP32A (acidic nuclear phosphoprotein 32 family member A)
- NOX5 (NADPH oxidase 5)
- RABL2B (RAB, member of RAS oncogene family like 2B)
- MIR4673 (microRNA 4673)
- MIR4312 (microRNA 4312)
- NOTCH1 (notch receptor 1)
- SPESP1 (sperm equatorial segment protein 1)
- FBXO33 (F-box protein 33)
- RBMS1 (RNA binding motif single stranded interacting protein 1)
- LY75-CD302 (LY75-CD302 readthrough)
- MARCHF7 (membrane associated ring-CH-type finger 7)
- CD302 (CD302 molecule)
- LY75 (lymphocyte antigen 75)
- ITGB6 (integrin subunit beta 6)
- PLA2R1 (phospholipase A2 receptor 1)
- LINC00311 (long independently transcribed non-coding RNA 311)
- RUNX1-IT1 (RUNX1 intronic transcript 1)
- MIR5093 (microRNA 5093)
- PATL2 (PAT1 homolog 2)
- MYH9 (myosin heavy chain 9)
- SPG11 (SPG11 vesicle trafficking associated, spatacsin)
- ZNF718 (zinc finger protein 718)
- ZNF595 (zinc finger protein 595)
- B2M (beta-2-microglobulin)
- TRIM69 (tripartite motif containing 69)
- RUNX1 (RUNX family transcription factor 1)
- DENND6B (DENN domain containing 6B)
- PPP6R2 (protein phosphatase 6 regulatory subunit 2)
- PLXNB2 (plexin B2)
- ZMYM5 (zinc finger MYM-type containing 5)
- ZMYM2 (zinc finger MYM-type containing 2)
- PSPC1 (paraspeckle component 1)
- ZNF705G (zinc finger protein 705G)
- OR2T34 (olfactory receptor family 2 subfamily T member 34)
- DEFB107A (defensin beta 107A)
- DEFB105A (defensin beta 105A)
- DEFB4B (defensin beta 4B)
- DEFB106A (defensin beta 106A)
- DEFB104B (defensin beta 104B)
- SPAG11B (sperm associated antigen 11B)
- DEFB103A (defensin beta 103A)
- OR2T11 (olfactory receptor family 2 subfamily T member 11)
- OR2T10 (olfactory receptor family 2 subfamily T member 10)
